Organism: Homo sapiens
Source: Harmonizome dataset GO Biological Process Annotations 2025
Set type: biological process
Association: gene-biological process associations from curated gene annotations
Measurement: association by literature curation

Genes (20):
- SERPINB8 (serpin family B member 8)
- SERPINB1 (serpin family B member 1)
- SERPINB13 (serpin family B member 13)
- BIN1 (bridging integrator 1)
- FETUB (fetuin B)
- SERPINB6 (serpin family B member 6)
- SERPINE1 (serpin family E member 1)
- RECK (reversion inducing cysteine rich protein with kazal motifs)
- VTN (vitronectin)
- CR1 (complement C3b/C4b receptor 1 (Knops blood group))
- SPOCK2 (SPARC (osteonectin), cwcv and kazal like domains proteoglycan 2)
- SPOCK1 (SPARC (osteonectin), cwcv and kazal like domains proteoglycan 1)
- SERPINB3 (serpin family B member 3)
- TIMP3 (TIMP metallopeptidase inhibitor 3)
- CRB2 (crumbs cell polarity complex component 2)
- GAPDH (glyceraldehyde-3-phosphate dehydrogenase)
- ANXA8L1 (annexin A8 like 1)
- SERPINB9 (serpin family B member 9)
- TIMP1 (TIMP metallopeptidase inhibitor 1)
- SPOCK3 (SPARC (osteonectin), cwcv and kazal like domains proteoglycan 3)

Set: negative regulation of endopeptidase activity
Any process that decreases the frequency, rate or extent of endopeptidase activity, the endohydrolysis of peptide bonds within proteins. (Gene Ontology, GO_0010951)
Link: http://amigo.geneontology.org/amigo/term/GO:0010951
